Organism: Homo sapiens
Source: Enrichr library GO Biological Process 2026
Set type: genes annotated to a Gene Ontology biological process
Resource: http://www.geneontology.org/

Genes (10):
SLC17A1, SLC17A3, SLC17A4, SLC17A6, SLC17A7, SLC17A8, SLC34A1, SLC34A2, SLC34A3, XPR1

Set: Phosphate Ion Transport (GO:0006817)
